Relations of Homo sapiens C14orf93 in curated interaction databases, through Pathway Commons

C14orf93 interacts with APP (BioGRID) [PMID 21832049]; CAPZB (BioGRID) [PMID 35271311]; CLSTN1 (BioGRID) [PMID 33961781]; DR1 (IntAct) [PMID 32814053]; GTF2B (IntAct) [PMID 32814053]; H4C1 (BioGRID) [PMID 30804502]; H4C11 (BioGRID) [PMID 30804502]; H4C12 (BioGRID) [PMID 30804502]; H4C13 (BioGRID) [PMID 30804502]; H4C14 (BioGRID) [PMID 30804502]; H4C15 (BioGRID) [PMID 30804502]; H4C16 (BioGRID) [PMID 30804502]; H4C2 (BioGRID) [PMID 30804502]; H4C3 (BioGRID) [PMID 30804502]; H4C4 (BioGRID) [PMID 30804502]; H4C5 (BioGRID) [PMID 30804502]; H4C6 (BioGRID) [PMID 30804502]; H4C8 (BioGRID) [PMID 30804502]; H4C9 (BioGRID) [PMID 30804502]; MOV10 (BioGRID) [PMID 22658674]; MRFAP1 (IntAct/BioGRID) [PMID 25416956, 33961781]; POU5F1 (BioGRID) [PMID 26687479]; PPFIBP2 (BioGRID) [PMID 33961781].